endothelial cell proliferation
Macaca mulatta, Gene Ontology annotations

The multiplication or reproduction of endothelial cells, resulting in the expansion of a cell population. Endothelial cells are thin flattened cells which line the inside surfaces of body cavities, blood vessels, and lymph vessels, making up the endothelium.

Identifier: GO:0001935
Parent terms: is a epithelial cell proliferation
Child terms with annotated genes: blood vessel endothelial cell proliferation involved in sprouting angiogenesis (3); vascular endothelial cell proliferation (1)
Aspect: biological process
Evidence codes: IBA biological aspect of ancestor; IEA electronic annotation

Genes annotated directly (3):
- PROK1 (prokineticin 1): involved in, IBA
- PROK2 (prokineticin 2): involved in, IBA; IEA
- TEK (TEK receptor tyrosine kinase): involved in, IBA

Genes annotated directly: involved in, IEA (8):
BMPR2, CD34, DLG1, ERN1, LOXL2, NOX5, THAP1, THAP10

Further genes annotated to more specific terms (4):
BMP4, NRARP, TGFBR1, BMPER
